Organism: Homo sapiens
Source: Alliance of Genome Resources disease annotations
Evidence codes: IAGP association of genotype and phenotype

Associated genes (1):
- ABCB4 (ATP binding cassette subfamily B member 4): implicated, IAGP

Disease: intrahepatic cholestasis of pregnancy 3
An intrahepatic cholestasis of pregnancy characterized by autosomal dominant inheritance that has material basis in mutation in the ABCB4 gene on chromosome 7q21.
Identifier: DOID:0070229
Synonyms: ICP3; pregnancy related cholestasis 3
Parent terms: is a autosomal dominant disease; is a intrahepatic cholestasis of pregnancy
